Organism: Drosophila melanogaster
Source: Alliance of Genome Resources disease annotations
Evidence codes: IEA electronic annotation

Associated genes (1):
- ktub (king tubby): implicated via orthology, IEA based on TULP1 (Hsa)

Disease: Leber congenital amaurosis 15
A Leber congenital amaurosis that has material basis in mutation in the TULP1 gene on chromosome 6p21.3.
Identifier: DOID:0110189
Synonyms: LCA15
Parent terms: is a autosomal recessive disease; is a Leber congenital amaurosis
